Phenotype: absent brachial lymph nodes
Species: Mus musculus
Database: Mouse Genome Informatics, Mammalian Phenotype annotations of single-gene genotypes
Description: absence of the lymph nodes located along the brachial vein that receive drainage from most of the free upper limb and send efferent vessels to the central axillary lymph nodes
Identifier: MP:0009628
Synonyms: absent humeral axillary lymph nodes
Parent terms: is a abnormal brachial lymph node morphology

Genes whose perturbation gives this phenotype (6):
- Lta (lymphotoxin A): Ltb/Tnf/Lta<tm1Dvk>/Ltb/Tnf/Lta<tm1Dvk> PMID:12446781
- Cxcr5 (C-X-C motif chemokine receptor 5): Cxcr5<tm1Lipp>/Cxcr5<tm1Lipp> PMID:10917533
- Cxcl13 (C-X-C motif chemokine ligand 13): Cxcl13<tm1Cys>/Cxcl13<tm1Cys> PMID:10917533
- Tnf (tumor necrosis factor): Ltb/Tnf<tm1.1Dvk>/Ltb/Tnf<tm1.1Dvk> PMID:10586051; Ltb/Tnf/Lta<tm1Dvk>/Ltb/Tnf/Lta<tm1Dvk> PMID:12446781
- Nfkb2 (nuclear factor of kappa light polypeptide gene enhancer in B cells 2, p49/p100): Nfkb2<Lym1>/Nfkb2<+> PMID:18025196; Nfkb2<Lym1>/Nfkb2<Lym1> PMID:18025196
- Ltb (lymphotoxin B): Ltb<tm1Kpf>/Ltb<tm1Kpf> PMID:9256477; Ltb/Tnf<tm1.1Dvk>/Ltb/Tnf<tm1.1Dvk> PMID:10586051; Ltb/Tnf/Lta<tm1Dvk>/Ltb/Tnf/Lta<tm1Dvk> PMID:12446781
